microRNA set: Myo5c
Species: Mus musculus
Database: miEAA, miRTarBase mature

microRNAs (2):
mmu-miR-1896 mmu-miR-143-3p
